# MYF6 (myogenic factor 6)

Organism: Homo sapiens
Source: ChEA3, Enrichr query co-occurrence library
Content: the 300 genes that most often appear with the factor in gene lists submitted for enrichment analysis

Co-occurring genes (298):
ACTA1, CSRP3, MYL1, MYOG, TNNC2, ACTC1, ANKRD1, TNNT3, TNNI2, ATP2A1, RYR1, CACNG1, MYOZ1, MYH2, MYOT, MYOD1, DUSP29, CACNA1S, CASQ1, MYL11, ACTN2, NOL6, DES, CA3, CKM,
FOS, PYGM, SERPINB8, MB, KLHL41, KLHL40, MYBPC1, MYF5, TCAP, PDK4, SMPX, MYL2, PTP4A3, TRDN, MYH1, TTN, KHSRP, BHLHE40, MYOM2, CHRNA1, DLEC1, PGAM2, EGR1, TRIM63, COX6A2,
MYBPH, MYOM1, MYBPC2, APOBEC2, TNNT1, LDB3, CKMT2, AMPD1, LMOD2, TINAGL1, XIRP1, MYH7, PPP1R3C, NEB, ENO3, MYOZ2, HOOK2, RBFOX1, ASB5, TNNI1, ATF3, MYH4, MEF2C, HSPB8, SGCA,
EEF1A2, SGCG, CASQ2, ANKRD2, MYLK2, DDR2, CAV3, RRAD, CCN2, TNNI3, COL3A1, TBX15, DDIT4L, CRYAB, PPP1R3A, MYPN, CXCL10, TRIM54, ABRA, ATP1A2, PDLIM3, OBSCN, GADD45A, SYNPO2L, MYL3,
MYH3, PITX2, HJV, CAVIN4, MYH8, PPP1R27, HHATL, RXRG, PKIA, CD36, LPL, FLNC, ZBTB16, COL1A1, SMYD1, DUSP13B, COL1A2, HSPB7, POPDC1, TMOD4, H19, FABP3, CFD, HSPB1, CFH,
CSTB, NR4A1, RPL3L, ANK1, SYPL2, POPDC3, CDKN1A, PLPPR3, VGLL2, LMOD3, HSPB6, OSER1, RUNX1, JUN, COX7A1, DCN, BCL6, CPA4, MRTFA, LRRC2, AURKB, GADD45G, G0S2, S100A4, HSPB3,
TXLNB, EGR2, FITM1, PDE4DIP, SIX1, SRL, COL6A3, RTN2, SLN, KLF4, TSPAN8, ADIPOQ, CEBPB, CCN1, NFIL3, MAFB, S100A8, MYO18B, PPARG, FBXO32, KLHL30, POLR2D, JUNB, ATP1B1, SLC6A2,
PFKM, CEBPD, XIRP2, ACTN3, NMRK2, KCNJ2, MYOM3, LGALS3, LGALSL, ESRRG, TCEA3, MUSTN1, MUSK, PHKG1, FZD9, LUM, ASB2, CAPN3, PCDHB16, LOX, JPH2, TMOD1, LMCD1, MGP, SGK1,
RBM24, ACTA2, SERPINE1, NCOA3, PRRX1, UCP3, PLIN4, PFKFB3, CXXC1, SLC2A4, SCN4A, BIN1, DHRS7C, DTNA, PPARGC1A, ART3, ADSS1, SOCS3, CHRND, FMOD, ATP1B4, STAC3, SHISA2, VIM, FABP4,
LGALS12, GPX3, CITED2, SOX9, RGS18, CAMK2B, CHRNB1, GATA3, MYC, JPH1, IRS1, FOSB, ESR1, APOD, LRIG1, FMO4, ALPK3, DUSP12, MLXIPL, NR5A1, ITGB1BP2, TWIST1, THBS4, C3, NPPC,
ID3, TIMP1, NDRG2, IGFBP5, IL6, MYH6, AQP4, LCN2, EMP1, MEOX2, MLF1, PXDN, SMTNL2, RETREG1, COL5A2, HECA, POSTN, TUBA4A, HRC, SPARC, NEXN, MMP2, THRSP, TOB1, TMEM182,
PTGS2, CACNA2D1, CIDEA, MLIP, DPT, AK1, ID2, EN1, RORA, MMP13, TMEM100, LPAR1, NFIX, NR4A2, PSMA7, KCNA7, DUSP6, CMYA5, SMTNL1, PADI2, SMAD3, FXYD1, IGF1
